Transcription factor: ZBTB2 (zinc finger and BTB domain containing 2)
Species: Homo sapiens
Database: ChEA3 tissue library, adipose
Content: genes co-expressed with the factor in samples of this tissue

Co-expressed genes (300):
NUDT21, TWF1, ARFGAP3, ZNF146, AP1AR, TBK1, MAP3K7, CAPZA1, MSANTD3, RLIG1, TIPRL, COPB1, PPP4R1, XRCC5, NUDCD1, PI4K2B, ANKRD13C, NUFIP1, SOCS6, EIF2S1, C8orf88, PRRC1, UTP18, RPAP3, NRAS,
ASB7, RAB8B, UBE2J1, IPO7, CCT6A, GTF3C4, NIP7, HNRNPC, LMAN1, SET, PRPF40A, NPM1, DDX20, EFR3A, YWHAQ, STT3B, SPCS3, ZUP1, PIGK, XRN2, LRCH2, TMED7, DBF4, RADX, COIL,
CLIC4, TCEA1, TRMT11, NUP54, BIRC2, SRP72, ZWILCH, RWDD4, SGTB, ZNF597, SF3A3, OAT, TXNDC5, DSCC1, CCDC43, TMED10, DPY19L1, LYAR, TDG, SHLD3, IFIT5, ZNF300, TMED2, SMS, KITLG,
ZDHHC20, ZBTB6, IFT57, MSANTD4, THAP1, USP1, BZW1, HSPA13, SLBP, ZFP1, GSKIP, BBS7, RBM7, PSMD5, MTFR1, WDFY1, C10orf88, CBX3, FKTN, RFK, YME1L1, FAF2, RSL24D1, VTA1, BMI1,
PAQR3, MZT1, PPAT, IER3IP1, PRKD3, ARL5B, C4orf46, GNG12, RARS1, DERA, SPTY2D1, CLDN12, RPF2, TMA16, RBBP8, ATP11C, BORA, KATNA1, WTAP, ZCCHC10, SMARCAD1, ABRAXAS2, DHX9, MTDH, ARL13B,
ADSS2, SOCS5, UBTD2, ZNF184, CUL2, DCAF13, TMX3, FZD6, UFM1, TTC27, TSR1, TWSG1, MAPK6, GDI2, RPF1, ENOPH1, CARNMT1, SLC35F2, ETAA1, STT3A, GTF2E1, RNF139, SSR1, NOC3L, ABCE1,
TEX30, SPDL1, MTPN, SERBP1, SLC30A9, PANX1, CDC27, ALKBH8, PGBD1, NUP58, NAA50, PMAIP1, POLR2M, GRSF1, DESI2, MGME1, ARCN1, NIPA2, CCDC138, CMTR2, NKRF, HNRNPF, CRY1, GTF2F2, MLF1,
RND3, CNIH1, ZNF214, TAF2, DCAF17, PTDSS1, ACTL6A, SMIM15, RMI1, CDK17, AGPAT5, FBXO28, SINHCAF, MAGT1, UTP23, COMMD8, CDK7, PDIA6, HSF2, ANKRD13A, IFT80, DDX21, RECQL, DEK, FIGNL1,
OSBPL3, EDEM3, EIF2A, IKBIP, KIAA1586, GMPS, GTF2H3, PUM3, DNAAF2, ACTR3, ZW10, PDP1, CCT8, DYNC1LI1, TARS1, TPST1, MAN2A1, DENR, CEP20, NAT1, C18orf54, ARMCX5, ELOVL4, FBXO45, MED21,
COPB2, SERPINB8, PLRG1, ZZZ3, RP2, CHIC1, POLR3G, EPRS1, UAP1, SERP1, ZNF92, ARL1, MYNN, DEPDC7, SMIM13, NKAPD1, SEC31A, GZF1, YIPF5, EDEM1, HMGN1, FASTKD3, TRAM1, THAP10, NUCB2,
METAP1, ERI1, XPOT, VEGFC, G3BP2, ZBTB11, ILF2, LRRC40, ZDHHC13, GORAB, SGPP1, EIF3M, JOSD1, HAUS6, PCGF6, SARS1, TMEM263, NEDD1, BTBD1, POLR3C, PRTFDC1, CAND1, MINPP1, ADO, CCT2,
ZNF263, ZFP91, BFAR, XRCC4, ZBED8L, ZNF572, PDIA3, SSR3, GNPDA1, VPS37A, C6orf120, TBC1D23, APH1B, UBE2D1, CLP1, MAP4K5, HMGN4, CHM, HDGF, PARPBP, KDELR2, MIS18A, INTS13, TFAM, MTMR2
